hypogonadotropic hypogonadism 8 with or without anosmia
Homo sapiens, Rat Genome Database disease ontology annotations

A hypogonadotropic hypogonadism that has material basis in homozygous or compound heterozygous mutation in the KISS1R gene on chromosome 19p13, sometimes in association with mutation in other genes.

Identifier: DOID:0090074
Synonyms: HH8
Parent terms: is a autosomal recessive disease; is a hypogonadotropic hypogonadism; is a Olfaction Disorders
Evidence codes: IAGP association of genotype and phenotype; ISS sequence or structural similarity

Genes annotated directly (1):
- KISS1R (KISS1 receptor): IAGP from ClinVar; IAGP from OMIM; IAGP from ClinVar PMID:23643382; 2 more
